GO term: replication fork processing
Species: Bos taurus
Database: Gene Ontology annotations
Description: The process in which a DNA replication fork that has stalled is restored to a functional state and replication is restarted. The stalling may be due to DNA damage, DNA secondary structure, bound proteins, dNTP shortage, or other causes.
Identifier: GO:0031297
Synonyms: collapsed replication fork processing; recovery from replication fork arrest; recovery from replication fork stalling
Parent terms: is a DNA-templated DNA replication maintenance of fidelity
Child terms with annotated genes: replication fork reversal (5); DNA strand resection involved in replication fork processing (4); mitotic recombination-dependent replication fork processing (2)
Aspect: biological process
Evidence codes: IBA biological aspect of ancestor; IEA electronic annotation; ISS sequence or structural similarity

Genes annotated directly (12):
- SMARCAL1 (SWI/SNF related, matrix associated, actin dependent regulator of chromatin, subfamily a like 1): involved in, ISS; IBA
- FAM111B (FAM111 trypsin like peptidase B): involved in, IBA
- OOEP (oocyte expressed protein): involved in, ISS
- CENPX (centromere protein X): involved in, ISS; IBA; IEA
- TONSL (tonsoku like, DNA repair protein): involved in, IEA; ISS; IBA
- CENPS (centromere protein S): involved in, IEA; ISS; IBA
- ZRANB3 (zinc finger RANBP2-type containing 3): involved in, ISS; IEA
- ETAA1 (ETAA1 activator of ATR kinase): involved in, ISS; IBA; IEA
- MMS22L (MMS22 like, DNA repair protein): involved in, IEA; ISS; IBA
- GEN1 (GEN1 Holliday junction 5' flap endonuclease): involved in, IBA; IEA
- PRIMPOL (primase and DNA directed polymerase): involved in, ISS; IBA
- FBH1 (F-box DNA helicase 1): involved in, IBA; IEA

Genes annotated directly: involved in, IEA (22):
RAD51 RECQL EME1 WRN DONSON F6R8Z4 PCNA TIPIN POLQ EME2 MUS81 BLM BOD1L1 TIMELESS CDK9 FANCM ASF1A ATRX RFWD3 RAD51C EXD2 RTEL1

Further genes annotated to more specific terms (9):
- BRCA2 (BRCA2 DNA repair associated)
- CARM1 (coactivator associated arginine methyltransferase 1)
- DNA2 (DNA replication helicase/nuclease 2)
- EXO1 (exonuclease 1)
- HLTF (helicase like transcription factor)
- NBN (nibrin)
- PARP1 (poly(ADP-ribose) polymerase 1)
- RAD50 (RAD50 double strand break repair protein)
- SAMHD1 (SAM and HD domain containing deoxynucleoside triphosphate triphosphohydrolase 1)
